Gene list: retinal outer nuclear layer
Species: Danio rerio
Database: FishEnrichr library Phenotype GeneRIF Predicted zscore
Set type: genes predicted for the term from their co-expression with genes already linked to it

Genes (62):
adcyap1a apc b3glcta bmp10 chrna6 clstn1 cmlc1 cntn1b diaph2 elovl4b eno2 gata4 gatd3l gja10b gnb5b guca1ab.1 guca1c hs3st3l hspb7 inab kcnh6a kcnip3b kcnn1b kif1b ldb1b
ldb2a lgr4 macf1a mul2 ndrg1b ndrg4 nkx2-5 npas4a nppa nsfa nsmfb olfm1b opn1lw1 opn1sw2 opn4.1 ostn pax7a pax7b pcdh19 pitx2 plekha7a plin6 popdc2 ppm1e prnpa
rbp3 rho rhol rnf207b sema6d slc17a7a tbx20 tet3 tnksb tnnt2a unc119a1 zbtb4
